CHL-1-DM
Homo sapiens, Enrichr library DepMap CRISPR GeneDependency CellLines 2023

Set type: genes whose CRISPR knockout reduces the fitness of a cancer cell line
Resource: https://depmap.org/

Genes (558):
NR2C2AP, MBD6, PRR22, WDTC1, ZW10, RHOF, SVBP, MED24, NDUFS2, RAB1A, LSM14A, LSM12, KLF5, PDCL, SACK1C, RPP25L, CORO6, LIAS, GOLT1B, SLC20A1, FAM25A, ZFX, NDUFA13, CTRB2, RABL2A,
RCOR1, ATP5PO, NEDD9, CNPY2, PKN2, BAP1, RHOA, CHD1, SEC23IP, ZEB2, MED7, RPUSD4, COMMD3, ELOA, LIG1, UQCRQ, ERBB2, CCDC93, TLCD1, DDX28, E2F1, TRIM61, E2F3, DOCK7, NDUFC1,
MED25, ODR4, MRPS9, SOX10, PNKP, ZNF217, CNTNAP1, H2AC8, WBP4, CNIH1, TSEN34, MRPL23, ANKRD49, ISCA1, PDSS1, FBXO42, MTMR6, NCLN, DERL2, RBM15, ATAD5, NGLY1, HNRNPF, SPNS1, CREM,
USE1, HEATR3, C18ORF21, UFM1, THAP12, UQCC3, COG5, RSPH9, AHCYL1, DNAJB11, ARTN, PSMG1, SSH2, KLF16, MRM2, EIF5B, MBTD1, EEFSEC, RFK, RRAGA, COX5B, LAMTOR4, COG6, MITF, PRG4,
SLC33A1, ATP5MG, B4GALT3, SLIRP, FURIN, VPS26A, HIF1AN, VEZT, DROSHA, BCS1L, DMAC1, DPY30, SLC38A2, CASC3, IPO8, MED16, B3GALT6, NAA30, MRPS7, UBE2H, SIGLEC11, WASHC3, MRPS6, FAF2, LCMT2,
MRPL58, CD164, CERS2, SLC2A1, RBM5, TIMM17A, MNT, CCDC6, COIL, RPIA, NDUFS7, UFL1, MMGT1, PTTG1, CITED2, MICOS10, NSMCE1, NDUFA6, AIFM1, H4C7, PRAMEF18, SEPHS2, EXTL3, RNF40, NAF1,
TMEM41B, SAP130, ENPP7, WDR48, TMEM61, ADNP, MED23, VPS54, CCNT1, C1QBP, TXNRD1, BAZ1B, PGM3, ZNHIT1, PRDM10, SLC25A38, CTAGE9, CRAMP1, UTP14A, COQ2, TMEM147, STAMBP, ATP5ME, LENG8, KNTC1,
CUL2, DARS2, C17orf58, SLC35B2, NDUFB11, TSPYL5, EPOP, QRSL1, PIK3CB, GLRX3, POGZ, TRIOBP, NRDC, HOXA9, COXFA4, RDM1, GTF2IRD1, CROCC, NAA38, WWTR1, LLPH, GPATCH8, NDUFA5, ALG5, RB1CC1,
EXT2, ASCC3, MRPL48, SPTSSA, TRAPPC13, TAFAZZIN, G3BP1, SEPSECS, MRPL9, LARS2, CMC1, NDUFAF4, NAMPT, SOS1, TSC22D2, ACACA, SSBP1, SINHCAF, VPS53, KRTAP5-1, AARS2, FERMT2, GABARAP, MBNL1, PTCH2,
H2AC7, LIN7C, BIRC6, MIPEP, H3C11, SLC25A5, HEATR6, KMT2B, HSD17B12, SLF2, DOLK, KPNA6, PPA2, CARS2, ICMT, TOR2A, MRPL12, RAB18, OST4, NDUFA1, PC, SKIC2, CLK2, CHTF8, C19orf25,
EPC2, MRPL24, TOR1AIP2, WDR26, EXT1, USP34, ING1, ARMC5, BMAL2, SLC39A10, PIM3, EXOC8, IMMT, RPRD1B, COG4, FAM229A, MRPS31, TRIM54, UBE4B, MRPL50, TOMM70, LIN9, SLX9, RNF123, MRPL51,
ATXN2, SCG5, TSPAN11, GET1, IDH3A, ILK, OR1E2, CHD8, UBA6, ERGIC3, SOX9, ZNF367, TIMM8A, EMC8, KHDC4, ITGB5, NDUFV1, RAB7A, PTP4A2, DIPK2A, ATP5PF, ANKRD54, SEPHS1, ZC3H13, TBC1D10C,
MED13L, HECTD1, PYM1, PDS5A, RBM10, ARHGAP11A, COA5, IGF1R, MIMS1, UQCC2, YAP1, CITED4, TUFM, MTRF1L, DLG5, ZRANB2, RGP1, ABHD17A, UBAP2L, MRPL54, MZT2A, UQCR11, NOA1, LAGE3, MIDN,
CENPP, UBA5, NFE2L3, MT2A, XRCC2, TRNAU1AP, METTL1, LST1, BIN1, COX18, AURKAIP1, SMG8, SLC10A7, VOPP1, ERAL1, ZNF593, DIPK1A, DDX17, ZNRD2, MANF, HSD17B10, QRICH1, GON4L, TEFM, UGP2,
VEZF1, TXNDC17, GET4, SCYL1, MRPL15, TADA3, IMPDH2, CNIH4, UXS1, ZNF511, H3-4, PHF12, TWNK, DPM2, STRN, ERBB3, MRE11, TEAD1, PTOV1, UQCC1, MRPL19, LIN54, FAAP100, COA7, CIAO2A,
PABIR1, ELF2, PTP4A1, CCDC43, MAEA, WASHC2C, TIMMDC1, TFAP4, GADD45GIP1, OGA, MAP3K4, TRIM46, SETDB1, PMVK, IER3IP1, MRPL46, COX6A2, EMC4, HOXD11, MRPS26, PI4KB, PDCL3, FBXO11, UBE2G2, MAFF,
DLST, MRPL20, SETD2, ZC3H10, UCN, ZFC3H1, MAPKAPK5, USP1, SYNCRIP, MRPS30, HDAC4, COG7, LTN1, IRS2, GID4, PLEKHM1, CTDNEP1, FIS1, PRORP, DYRK1A, SCFD2, VMA21, PCNX3, PSTK, FPGS,
RSRC2, PTAR1, METTL17, DNLZ, ABRAXAS1, TFAP2A, SYNPO2L, MRPL16, MBTPS2, GLRX5, MON2, TWF1, SLC4A7, COX6C, PTMS, TAF1D, UNC50, TM9SF2, SEPTIN9, IGF2BP2, SMIM7, WDR59, MRPS25, PTK2, B3GAT3,
MRPS18B, MED19, NDUFAF3, HIKESHI, LENG1, MAPKAP1, ZNF143, ATXN7L3, MED10, RELA, GOSR1, NXT1, HS2ST1, STT3B, SPINT1, MIOS, TNKS, H3-3B, IPPK, DRAP1, PROCA1, CPD, MRPL17, ATP2C1, FAR2,
CDK5RAP3, STT3A, IBA57, VDAC2, BRD2, FAM50A, COASY, ALG8, UFC1, TRIR, DPM1, HAPLN4, DNAJC19, COX10, MTMR4, SLC30A7, ING2, COA3, HNRNPH3, REV3L, CARM1, YME1L1, NSUN4, CCDC12, DDRGK1,
MCMBP, KIF18B, BRI3, MT1X, SPTLC2, PRDX2, ITGAV, VPS29, PMM2, NME2, PXN, ARHGEF7, SRSF9, COA6, SREK1, RICTOR, RGPD4, SLC39A9, BSN, NFYA, DDI2, MRM3, MRPS28, USP32, RIC8A,
TNPO1, GADD45B, EHMT2, TBC1D10B, WARS2, SAMD4B, DICER1, CFDP1, SLC7A5, RMND5A, NISCH, PRPF39, VCL, HARS2, PPTC7, TRAPPC2L, HIGD2A, NUTM2A, PIAS1, ZNF428, TMEM167A, MATN1, MRPL44, AMY2A, VTI1B,
NAA35, RTRAF, PTCD1, TTC19, ARSA, NMNAT1, WDR83OS, COG2
